# TFIIH-class transcription factor complex binding

Organism: Macaca mulatta
Source: Gene Ontology annotations
Aspect: molecular function
Evidence codes: IBA biological aspect of ancestor; IEA electronic annotation

Binding to a general RNA polymerase II transcription factor belonging to the TFIIH complex, one of the factors involved in formation of the preinitiation complex (PIC) by RNA polymerase II.

Genes annotated directly (3):
- GTF2E2 (general transcription factor IIE subunit 2): contributes to, IBA
- HNRNPU (heterogeneous nuclear ribonucleoprotein U): enables, IEA
- TAF7 (TATA-box binding protein associated factor 7): enables, IEA

Identifier: GO:0001097
Synonyms: TFIIH-class transcription factor binding
Parent terms: is a RNA polymerase II general transcription initiation factor binding
